microRNA set: STIM2
Species: Homo sapiens
Database: miEAA, miRTarBase mature

microRNAs (3):
- hsa-miR-1185-1-3p
- hsa-miR-1185-2-3p
- hsa-miR-877-3p
